microRNA set: postsynaptic neurotransmitter receptor cycle (GO:0099630)
Species: Homo sapiens
Database: miEAA, GO Annotations indirect mature

microRNAs (11):
hsa-miR-1236-3p, hsa-miR-1915-3p, hsa-miR-193b-3p, hsa-miR-340-3p, hsa-miR-3918, hsa-miR-4685-5p, hsa-miR-6515-3p, hsa-miR-6764-5p, hsa-miR-6827-3p, hsa-miR-6837-5p, hsa-miR-7977
